Regulator: Atf6b (activating transcription factor 6 beta)
Species: Mus musculus
Database: RegNetwork

Targets (29):
- Crebbp (CREB binding protein)
- Prkaca (protein kinase, cAMP dependent, catalytic, alpha)
- Fosb (Fos B proto-oncogene, AP-1 transcription factor subunit)
- Camk4 (calcium/calmodulin-dependent protein kinase IV)
- Bdnf (brain derived neurotrophic factor)
- Pdyn (prodynorphin)
- Ppp1ca (protein phosphatase 1 catalytic subunit alpha)
- Crh (corticotropin releasing hormone)
- Mapk1 (mitogen-activated protein kinase 1)
- Ppp1cc (protein phosphatase 1 catalytic subunit gamma)
- Fos (Fos proto-oncogene, AP-1 transcription factor subunit)
- Camk2b (calcium/calmodulin-dependent protein kinase II, beta)
- Npy (neuropeptide Y)
- Bcl2 (B cell leukemia/lymphoma 2)
- Akt3 (Akt serine/threonine kinase 3)
- Mcl1 (myeloid cell leukemia sequence 1)
- Akt2 (Akt serine/threonine kinase 2)
- Pcna (proliferating cell nuclear antigen)
- Akt1 (Akt serine/threonine kinase 1)
- Arc (activity regulated cytoskeletal-associated protein)
- Camk2d (calcium/calmodulin-dependent protein kinase II, delta)
- Prkacb (protein kinase, cAMP dependent, catalytic, beta)
- Mapk3 (mitogen-activated protein kinase 3)
- Camk2a (calcium/calmodulin-dependent protein kinase II alpha)
- Camk2g (calcium/calmodulin-dependent protein kinase II gamma)
- Ppp1cb (protein phosphatase 1 catalytic subunit beta)
- Prkx (protein kinase, X-linked)
- Ep300 (E1A binding protein p300)
- Ddit3 (DNA-damage inducible transcript 3)
